Disease: mirror movements 3
Species: Mus musculus
Database: Alliance of Genome Resources disease annotations
Description: A congenital mirror movement disorder that has material basis in homozygous mutation in the DNAL4 gene on chromosome 22q13.
Identifier: DOID:0070639
Synonyms: MRMV3
Parent terms: is a autosomal recessive disease; is a congenital mirror movement disorder; is a Dyskinesias
Evidence codes: IEA electronic annotation

Associated genes (1):
- Dnal4 (dynein, axonemal, light chain 4): implicated via orthology, IEA based on DNAL4 (Hsa)
